regulation of protein localization to cilium
Canis lupus familiaris, Gene Ontology annotations

Any process that modulates the frequency, rate or extent of protein localization to cilium.

Identifier: GO:1903564
Parent terms: is a regulation of protein localization
Regulates: regulates protein localization to cilium
Child terms with annotated genes: negative regulation of protein localization to cilium (4); positive regulation of protein localization to cilium (6); regulation of protein localization to ciliary membrane (4)
Aspect: biological process
Evidence codes: IEA electronic annotation; ISS sequence or structural similarity

Genes annotated directly (1):
- CCDC66 (coiled-coil domain containing 66): involved in, IEA; ISS

Further genes annotated to more specific terms (10):
- CCDC88A (coiled-coil domain containing 88A)
- CROCC (ciliary rootlet coiled-coil, rootletin)
- DZIP1 (DAZ interacting zinc finger protein 1)
- EFCAB7 (EF-hand calcium binding domain 7)
- ENTR1 (endosome associated trafficking regulator 1)
- GDI2 (GDP dissociation inhibitor 2)
- GRK2 (G protein-coupled receptor kinase 2)
- GSK3B (glycogen synthase kinase 3 beta)
- IFT27 (intraflagellar transport 27)
- LZTFL1 (leucine zipper transcription factor like 1)
